MP:0009936 abnormal dendritic spine morphology
Mus musculus, Enrichr library MGI Mammalian Phenotype 2017

Set type: genes associated with a phenotype

Genes (40):
Rps6ka3 Ehmt1 Arf4 Dbn1 Arhgef6 Cpeb3 Ip6k3 Slc12a5 Elfn1 Bdnf Prss12 Dact1 Chmp2b Foxo6 Nptn Cyfip2 Tanc1 Cpt1c Srgap3 Rock2 Srgap2 Fmr1 Shank2 Pcdh9 Tmem108
Lzts1 Zdhhc8 Shank3 C3 Clstn1 Dlg4 Lrrtm1 Cpeb4 Tsc2 Ccdc88a Rnf112 Nrp2 Scn1a Grn Eif4h
